Compound: 5,7-Dichloroisatin
Species: Homo sapiens
Database: DSigDB
Evidence: PubChem bioassay activity

Targets (11):
- TDP2 (tyrosyl-DNA phosphodiesterase 2)
- DNMT1 (DNA methyltransferase 1): IC50 11.8 uM
- DRD3 (dopamine receptor D3)
- IL1B (interleukin 1 beta)
- VDR (vitamin D receptor): Potency 35.4813 uM
- TDP1 (tyrosyl-DNA phosphodiesterase 1): Potency 7.3078 uM; Potency 10.3225 uM
- PAFAH1B3 (platelet activating factor acetylhydrolase 1b catalytic subunit 3)
- NSD2 (nuclear receptor binding SET domain protein 2)
- CHRM1 (cholinergic receptor muscarinic 1)
- UCHL5 (ubiquitin C-terminal hydrolase L5)
- USP1 (ubiquitin specific peptidase 1): Potency 28.1838 uM
